# Atrial Fibrillation

Organism: Homo sapiens
Source: Enrichr library DisGeNET
Set type: genes associated with a disease
Resource: https://www.disgenet.org

Genes (287):
ABCC9, ABO, ACE, ACE2, ACTN2, ADAM10, ADAM15, ADRA2C, ADRB1, AGT, AGTR1, AGXT2, ANK2, ANPEP, ANXA4, AOPEP, APLNR, APRT, ARAF, ARID1A, ATM, ATP2A2, ATP2B1, BAZ1B, BCL2A1,
CACNA1C, CACNA2D1, CACNA2D4, CACNB2, CALM1, CALM2, CALM3, CALR, CAPN1, CASP3, CASP8, CASP9, CAV1, CAV2, CAVIN1, CBLIF, CCL2, CCN2, CD40, CD40LG, CENPC, CEP68, CERT1, CETP, CHAF1A,
CHRM2, CLIC2, COG2, COL1A1, CP, CPM, CRP, CXCL12, CXCL8, CYP11B2, CYP2C19, CYP2C9, CYP3A4, CYP3A5, DES, DLD, DNAH8, DPP4, DTNA, EDN1, EDN2, EDNRB, ELN, EMD, ENPEP,
EPHX2, F2, F3, F5, F7, FABP3, FADS1, FAF1, FANCC, FANCF, FBN1, FGF23, FN1, FSD1, FSD1L, FTO, GATA4, GCKR, GDF15, GJA1, GJA5, GNB3, GNRHR, GREM2, GRHL1,
GRK5, HAND2, HCN4, HEY2, HIF1A, HMOX1, HSD11B2, HSP90B1, HSPA4, HSPA5, HSPA8, HSPB1, HSPB2, HSPB3, HSPD1, HTR4, ICAM1, IL10, IL18, IL1B, IL6, IL6R, ITGA2, ITGA5, ITGB2,
ITGB3, ITPK1, JPH2, KAT2B, KCNA3, KCNA5, KCNAB2, KCND3, KCNE1, KCNE2, KCNE3, KCNE4, KCNE5, KCNH2, KCNIP1, KCNJ2, KCNJ5, KCNJ8, KCNK1, KCNK3, KCNK9, KCNN2, KCNN3, KCNQ1, KCNQ5,
KIT, KNG1, LAD1, LINC01681, LIPC, LMNA, LOX, LY96, LYST, MAML3, MAP2K1, MAP2K4, MAPK1, MAPK3, MINK1, MIR106A, MIR106B, MIR132, MIR146A, MIR146B, MIR150, MIR15B, MIR17HG, MIR21, MIR328,
MIR499A, MIR92B, MMP2, MMP9, MSRA, MTHFR, MTR, MYBPC3, MYH7, MYL4, MYOZ1, NDUFS4, NEBL, NEURL1, NKX2-5, NOS3, NPPA, NPPB, NR3C2, NR4A3, NUP155, OLR1, PCLAF, PCNA, PDGFRA,
PDGFRB, PEPD, PGR-AS1, PITX2, PKD2L2, PKP2, PLA2G7, PLCG1, PLEC, PLG, PLN, POLK, PON1, PPFIA4, PRKAG2, PRKRA, PRRX1, RAC1, RBBP6, RBM20, RECK, REN, RGS6, RNASE1, ROS1,
RYR2, SCN10A, SCN1B, SCN2B, SCN3B, SCN4B, SCN5A, SELE, SEMA5B, SH3PXD2A, SHC1, SHOX2, SIK3, SLC30A1, SLC30A3, SLC33A1, SLC35F1, SLN, SMAD2, SMAD3, SNORD118, SOX5, STAT3, STK11, SUGP1,
SYNE2, TAB2, TAC1, TBX5, TCF7L2, TERT, TFPI, TGFB1, TIMP1, TIMP2, TIMP3, TIMP4, TMEM43, TNF, TNFRSF11A, TNFRSF11B, TNFSF10, TNNI3, TNNI3K, TP53, TRAF2, TRPC3, TRPM6, TRPM7, TTN,
TTN-AS1, USP9X, VCAM1, VEGFA, VKORC1, VOPP1, VWF, WNT8A, XK, ZCCHC8, ZFHX3, ZNF415
